intermediate filament organization
Homo sapiens, Harmonizome dataset GO Biological Process Annotations 2015

Control of the spatial distribution of intermediate filaments; includes organizing filaments into meshworks, bundles, or other structures, as by cross-linking. (Gene Ontology, GO_0045109)

Link: http://amigo.geneontology.org/amigo/term/GO:0045109
Set type: biological process

Genes (18):
AGFG1, DNAJB6, DSP, GFAP, KRT14, KRT17, KRT20, KRT25, KRT71, KRT9, MTM1, NEFH, NEFL, NEFM, PKP1, PKP2, SHH, VIM
